Organism: Homo sapiens
Source: SMPDB, Enrichment Map gene sets

Genes (17):
- FBP1 (fructose-bisphosphatase 1)
- GFUS (GDP-L-fucose synthase)
- FCSK (fucose kinase)
- FPGT (fucose-1-phosphate guanylyltransferase)
- SORD (sorbitol dehydrogenase)
- KHK (ketohexokinase)
- AKR1B1 (aldo-keto reductase family 1 member B)
- PFKL (phosphofructokinase, liver type)
- HK1 (hexokinase 1)
- ALDOB (aldolase, fructose-bisphosphate B)
- MPI (mannose phosphate isomerase)
- GMPPB (GDP-mannose pyrophosphorylase B)
- TGDS (TDP-glucose 4,6-dehydratase)
- PFKFB1 (6-phosphofructo-2-kinase/fructose-2,6-biphosphatase 1)
- TPI1 (triosephosphate isomerase 1)
- PMM2 (phosphomannomutase 2)
- PHPT1 (phosphohistidine phosphatase 1)

Pathway: Fructose and Mannose Degradation
Identifier: SMP0087197
